ZNF837 (Homo sapiens): relations recorded in curated interaction databases

ZNF837 interacts with BAHD1 (IntAct/BioGRID) [PMID 32296183]; BEGAIN (IntAct) [PMID 32296183]; CARD10 (IntAct/BioGRID) [PMID 32296183]; CATSPER1 (IntAct/BioGRID) [PMID 32296183]; CCDC125 (IntAct/BioGRID) [PMID 32296183]; CCDC136 (BioGRID) [PMID 32296183]; CCNDBP1 (IntAct/BioGRID) [PMID 32296183]; CDC37 (IntAct/BioGRID) [PMID 32296183]; CHIC2 (IntAct/BioGRID) [PMID 32296183]; CLK2 (IntAct/BioGRID) [PMID 32296183]; CYSRT1 (IntAct/BioGRID) [PMID 32296183]; DDX39A (BioGRID) [PMID 32393512]; DHX57 (IntAct/BioGRID) [PMID 32296183]; DVL3 (IntAct/BioGRID) [PMID 32296183]; EFEMP2 (IntAct/BioGRID) [PMID 32296183]; EHMT2 (IntAct/BioGRID) [PMID 32296183]; FSD2 (IntAct/BioGRID) [PMID 32296183]; GOLGA6L9 (IntAct/BioGRID) [PMID 32296183]; GPATCH2L (IntAct/BioGRID) [PMID 32296183]; HOXA1 (IntAct/BioGRID) [PMID 32296183]; KHDRBS2 (IntAct/BioGRID) [PMID 32296183]; KRTAP1-1 (IntAct/BioGRID) [PMID 32296183]; KRTAP1-3 (IntAct/BioGRID) [PMID 32296183]; KRTAP10-7 (IntAct/BioGRID) [PMID 32296183]; KRTAP10-8 (IntAct/BioGRID) [PMID 32296183].
ZNF837 interacts with KRTAP10-9 (IntAct/BioGRID) [PMID 32296183]; KRTAP12-3 (IntAct/BioGRID) [PMID 32296183]; KRTAP4-11 (IntAct/BioGRID) [PMID 32296183]; KRTAP4-12 (IntAct/BioGRID) [PMID 32296183]; KRTAP4-5 (IntAct/BioGRID) [PMID 32296183]; KRTAP5-9 (IntAct/BioGRID) [PMID 32296183]; MDFI (IntAct/BioGRID) [PMID 32296183]; MTUS2 (IntAct/BioGRID) [PMID 32296183]; MYO15B (BioGRID) [PMID 32296183]; NBPF19 (BioGRID) [PMID 32296183]; NOTCH2NLA (BioGRID) [PMID 32296183]; NOTCH2NLC (IntAct) [PMID 32296183]; PCSK5 (IntAct/BioGRID) [PMID 32296183]; PHF19 (IntAct/BioGRID) [PMID 32296183]; PPARD (IntAct/BioGRID) [PMID 32296183]; PPP1R37 (IntAct/BioGRID) [PMID 32296183]; PRPF31 (IntAct/BioGRID) [PMID 32296183]; RBMY1F (IntAct/BioGRID) [PMID 32296183]; RBMY1J (IntAct/BioGRID) [PMID 32296183]; RSPO2 (IntAct/BioGRID) [PMID 32296183]; SPRED2 (IntAct/BioGRID) [PMID 32296183]; SPRY1 (IntAct/BioGRID) [PMID 32296183]; TCEANC (IntAct/BioGRID) [PMID 32296183]; TNS2 (IntAct/BioGRID) [PMID 32296183]; TRIM41 (IntAct/BioGRID) [PMID 32296183].
ZNF837 interacts with TRMT2A (IntAct/BioGRID) [PMID 32296183]; UBE2I (BioGRID) [PMID 32296183]; VASN (IntAct) [PMID 32296183]; VWC2 (IntAct/BioGRID) [PMID 32296183]; ZBTB24 (IntAct/BioGRID) [PMID 32296183]; ZBTB48 (IntAct/BioGRID) [PMID 32296183]; ZBTB8A (IntAct/BioGRID) [PMID 32296183]; ZNF121 (IntAct/BioGRID) [PMID 32296183]; ZNF124 (IntAct/BioGRID) [PMID 32296183]; ZNF165 (IntAct/BioGRID) [PMID 32296183]; ZNF17 (IntAct/BioGRID) [PMID 32296183]; ZNF202 (IntAct/BioGRID) [PMID 32296183]; ZNF250 (IntAct/BioGRID) [PMID 32296183]; ZNF275 (IntAct/BioGRID) [PMID 32296183]; ZNF317 (IntAct) [PMID 32296183]; ZNF330 (IntAct/BioGRID) [PMID 32296183]; ZNF408 (IntAct/BioGRID) [PMID 32296183]; ZNF417 (IntAct/BioGRID) [PMID 32296183]; ZNF473 (IntAct/BioGRID) [PMID 32296183]; ZNF497 (IntAct/BioGRID) [PMID 32296183]; ZNF524 (IntAct/BioGRID) [PMID 32296183]; ZNF526 (IntAct/BioGRID) [PMID 32296183]; ZNF552 (IntAct/BioGRID) [PMID 32296183]; ZNF587 (IntAct/BioGRID) [PMID 32296183]; ZNF639 (IntAct/BioGRID) [PMID 32296183].
ZNF837 interacts with ZNF648 (IntAct/BioGRID) [PMID 32296183]; ZNF655 (IntAct/BioGRID) [PMID 32296183]; ZNF764 (IntAct/BioGRID) [PMID 32296183]; ZNF792 (IntAct/BioGRID) [PMID 32296183]; ZNF835 (IntAct/BioGRID) [PMID 32296183]; ZRANB1 (IntAct/BioGRID) [PMID 32296183]; ZSCAN21 (IntAct/BioGRID) [PMID 32296183].